Transcription factor: ZNF236 (zinc finger protein 236)
Species: Homo sapiens
Database: ChEA3, Enrichr query co-occurrence library
Content: the 300 genes that most often appear with the factor in gene lists submitted for enrichment analysis

Co-occurring genes (299):
NCOA3 CHD6 LCOR CHD9 BPTF HHAT KMT2C MYCBP2 VPS13B PXDN BRWD1 NFAT5 MED13L NF1 CELSR1 RERE NIPBL SMG1 ANKRD12 ASH1L ZFHX3 RREB1 KAT6B AFF1 ERC1
LPP IGF1R MGAM UTRN TRAF3 ARID1B PDPK1 VPS13D MBNL1 CHD2 ZNF292 SETBP1 FNDC3B NLRP6 PIK3R1 TRPS1 VPS13C CLASP2 SRCAP CHD7 ASAP1 ARID2 ATXN1 CTDSP2 CREBBP
CUX1 PSD3 HELZ TRIO KMT2A PLPPR3 FOXP1 USP34 PRDM2 KMT2E HERC1 CEP350 WNK1 SETD2 ATRX EP300 NCOA2 ARID5B EFNA2 REV3L QKI HOOK1 HIPK2 PHIP UBR5
PRKCE BIRC6 PUM2 NEDD4L ANKRD11 EGR1 NCOR2 DENND1B BBX ZNF148 MIB1 ERBIN DYRK1A MGAT5 TET2 ELF2 AKAP13 SMAD2 HIVEP1 GSE1 MED13 TAOK1 CELF2 SFMBT2 ZMYM4
HECTD1 MAP3K1 ZNF516 PRRC2C HIPK3 HIVEP2 FOXN3 TCF7L2 CAMTA1 BACH2 FBXW7 ARID1A FRYL NRIP1 BLTP1 LRBA JMJD1C AURKB PCNX1 CCSER2 KAT6A GNPDA1 ETS1 ZMYM2 WDFY3
NCOR1 DMXL1 HOOK3 ARID4A ATXN7 SYNE2 BMPR2 KLF12 ATM ATAD2B MACF1 RBM33 KDM4B MAN1A2 PUM1 NR3C1 BCL2 RSF1 SSH2 NFIB AKT3 NBEA ZBTB44 PHC3 ITPR1
ATXN2 ZMYND8 TCF12 HDAC4 GAPVD1 CEP192 SMARCA2 DDR2 NR2C2 USP25 ZMIZ1 LRIG1 RNF38 PDS5B MYO9A TMTC2 ASXL1 CDK13 PRKCSH TNS3 AFF4 SVIL PIKFYVE ARFGEF1 DICER1
OXR1 CRIM1 NFATC3 UBE3A ABHD2 PIGU RAPGEF2 SYNE1 SMAD4 MKLN1 ITPR2 ARHGAP12 ZNF609 ARHGEF12 AHNAK EHMT1 CAMSAP1 TNRC6C MAN2A1 KANSL1 ANKRD17 UBN2 PTK2 BRIP1 EPB41
ZNF652 FCHSD2 FRMD4A QSER1 ZZZ3 TEAD1 POLR1G PICALM DPYSL2 PITRM1 ZNF407 ARAP2 BHLHE40 YPEL2 NCOA1 SATB1 UBR3 PTPRJ HOOK2 RORA XRN1 ZSWIM6 AUTS2 FOXO3 MTMR3
HP1BP3 CNKSR3 EGFR VPS13A ZCCHC2 BAZ2B PDE4DIP DIP2C GSK3B TRAPPC9 AGAP1 PKN2 SNX13 AGTPBP1 PPP6R3 SPEN DOCK9 DOP1B DMTF1 HUWE1 DYNC1H1 UBXN7 ZNF608 LRP6 PTPRG
EMSY TASOR ZNF91 SLC38A1 MLLT10 TRIM33 KDM4C TBC1D1 PKN1 ARID4B SLC6A4 NAV2 SPAG9 CPEB4 SCAF11 FAM13B ARHGAP26 CBFA2T2 TUT4 KIF1B MAP3K5 ELK4 MEF2A NSD1 TNRC6B
TBC1D5 ZNF644 CADPS2 RFX7 ASXL2 RICTOR TULP4 FEM1C CSNK1G3 TLE4 CFLAR GLCCI1 SLC4A7 HMBOX1 RUNX1 SGMS1 MELTF MON2 ABCC1 FBXL17 PLCB1 PTCH1 SCMH1 DENND4C
